GO term: NAD+-histone H2BS6 serine ADP-ribosyltransferase activity
Species: Macaca mulatta
Database: Gene Ontology annotations
Description: Catalysis of the transfer of ADP-ribose groups to the serine-6 or an equivalent residue of the N-terminal tail of histone H2B.
Identifier: GO:0140816
Synonyms: NAD+-histone H2B-S6 serine ADP-ribosyltransferase activity; NAD+-histone-serine ADP-ribosyltransferase activity (H2B-S6 specific)
Parent terms: is a NAD+-protein-serine ADP-ribosyltransferase activity
Aspect: molecular function
Evidence codes: IEA electronic annotation

Genes annotated directly (1):
- PARP1 (poly(ADP-ribose) polymerase 1): enables, IEA
